Organism: Homo sapiens
Source: Enrichr library Rummagene transcription factors
Set type: gene sets mined from supplementary tables of open-access papers
Resource: https://rummagene.com/

Genes (31):
BUB3, BGN, PLEKHS1, SYNE3, BTG3, BMP2, BTC, SKA3, RAB5IF, BFSP1, TMEM74B, HENMT1, BEX4, C1GALT1, MRGBP, BCL2L11, BMP7, AUNIP, GPR15LG, C2, MPC1, BCAR3, BSPRY, BOP1, BDH1,
BCAS1, CTC1, BMP3, DEPP1, TEX30, MPC2

Gene list: PMC4060771-170289.f1.pdf-108-BARX2 BARX2
Study: PMC4060771
